Organism: Danio rerio
Source: Alliance of Genome Resources curated wild-type expression
Aspect: zebrafish anatomy

Genes expressed here (43):
- boc (BOC cell adhesion associated, oncogene regulated): (Pharyngula:Prim-15, RNA in situ) PMID:21115611
- trpm1a (transient receptor potential cation channel, subfamily M, member 1a): (Hatching:Long-pec, RNA in situ) PMID:23908157
- nid2a (nidogen 2a (osteonidogen)): (Pharyngula:Prim-25, RNA in situ) PMID:31034836; (Pharyngula:Prim-15, RNA in situ) PMID:31034836
- lmx1ba (LIM homeobox transcription factor 1, beta a): (Pharyngula:Prim-25, RNA in situ) PMID:19500562
- slc6a6b (solute carrier family 6 member 6b): (Pharyngula:Prim-25, RNA in situ) PMID:18407297
- kdrl (kinase insert domain receptor like): (Pharyngula:Prim-15, RNA in situ) PMID:32576859
- sfrp1a (secreted frizzled-related protein 1a): (Hatching:Long-pec, RNA in situ) PMID:24457098
- col4a2 (collagen, type IV, alpha 2): (Hatching:Long-pec, RNA in situ) PMID:31034836; (Pharyngula:Prim-15, RNA in situ) PMID:31034836
- foxi2 (forkhead box I2): (Hatching:Long-pec, RNA in situ) PMID:23737474
- afap1l2 (actin filament associated protein 1 like 2): (Hatching:Long-pec, RNA in situ) PMID:30521666
- tgfbr2b (transforming growth factor beta receptor 2b): (Pharyngula:Prim-15, RNA in situ) PMID:29593116
- mmp14a (matrix metallopeptidase 14a (membrane-inserted)): (Pharyngula:Prim-15, RT-PCR) PMID:32576859; (Pharyngula:Prim-15, RNA in situ) PMID:32576859
- mmp14b (matrix metallopeptidase 14b (membrane-inserted)): (Pharyngula:Prim-15, RNA in situ) PMID:32576859; (Pharyngula:Prim-15, RT-PCR) PMID:32576859
- znf703 (zinc finger protein 703): (Pharyngula:Prim-15, RNA in situ) PMID:21555593
- vax1 (ventral anterior homeobox 1): (Pharyngula:Prim-15, RNA in situ) PMID:26822689
- fgf8a (fibroblast growth factor 8a): (Pharyngula:Prim-25, RNA in situ) PMID:9609821
- vax2 (ventral anterior homeobox 2): (Hatching:Long-pec, RNA in situ) PMID:20485507
- nid1a (nidogen 1a): (Pharyngula:Prim-25, RNA in situ) PMID:31034836; (Pharyngula:Prim-15, RNA in situ) PMID:31034836
- col4a1 (collagen, type IV, alpha 1): (Hatching:Long-pec, RNA in situ) PMID:31034836; (Pharyngula:Prim-15, RNA in situ) PMID:31034836
- bmpr1ba (bone morphogenetic protein receptor type 1Ba): (Pharyngula:Prim-15, RNA in situ) PMID:35034853; (Hatching:Long-pec, RNA in situ) PMID:35034853
- mmp2 (matrix metallopeptidase 2): (Pharyngula:Prim-15, RNA in situ) PMID:32576859; (Pharyngula:Prim-15, RT-PCR) PMID:32576859
- lama4 (laminin subunit alpha 4): (Hatching:Long-pec, RNA in situ) PMID:31034836
- eya2 (EYA transcriptional coactivator and phosphatase 2): (Pharyngula:Prim-15, RNA in situ) PMID:21555593
- pdzrn3b (PDZ domain containing RING finger 3b): (Hatching:Long-pec, RNA in situ) PMID:22252497; (Pharyngula:Prim-15, RNA in situ) PMID:22252497
- lamc3 (laminin subunit gamma 3): (Hatching:Long-pec, RNA in situ) PMID:31034836
- grem2b (gremlin 2, DAN family BMP antagonist b): (Pharyngula:Prim-15, RNA in situ) PMID:29593116
- lama1 (laminin subunit alpha 1): (Hatching:Long-pec, RNA in situ) PMID:31034836
- prom1b (prominin 1 b): (Hatching:Long-pec, RNA in situ) PMID:20503380
- nid1b (nidogen 1b): (Pharyngula:Prim-25, RNA in situ) PMID:31034836; (Hatching:Long-pec, RNA in situ) PMID:31034836; 1 more
- pitx2 (paired-like homeodomain 2): (Hatching:Long-pec, RNA in situ) PMID:28681995; (Pharyngula:Prim-15, RNA in situ) PMID:21555593
- bmpr1bb (bone morphogenetic protein receptor type 1Bb): (Hatching:Long-pec, RNA in situ) PMID:35034853; (Pharyngula:Prim-15, RNA in situ) PMID:35034853
- lamb1a (laminin subunit beta 1a): (Hatching:Long-pec, RNA in situ) PMID:31034836
- tln1 (talin 1): (Pharyngula:Prim-15, RNA in situ) PMID:27634568; (Pharyngula:Prim-15, RNA in situ) PMID:32576859
- fsta (follistatin a): (Pharyngula:Prim-15, RNA in situ) PMID:29593116
- qdpra (quinoid dihydropteridine reductase a): (Hatching:Long-pec, RNA in situ) PMID:30995231
- pax2a (paired box 2a): (Pharyngula:Prim-15, RNA in situ) PMID:30733552; (Pharyngula:Prim-15, RNA in situ) PMID:26822689; 6 more
- bcl6aa (BCL6 transcription repressor aa): (Pharyngula:Prim-15, RNA in situ) PMID:23669349
- tfeb (transcription factor EB): (Larval:Protruding-mouth, RNA in situ) PMID:21932325
- lamc1 (laminin subunit gamma 1): (Hatching:Long-pec, RNA in situ) PMID:31034836
- nr2f5 (nuclear receptor subfamily 2, group F, member 5): (Hatching:Long-pec, RNA in situ) PMID:22836912
- hspg2 (heparan sulfate proteoglycan 2): (Hatching:Pec-fin, RNA in situ) PMID:31034836; (Hatching:Long-pec, RNA in situ) PMID:31034836
- lmx1bb (LIM homeobox transcription factor 1, beta b): (Pharyngula:Prim-15, RNA in situ) PMID:21555593; (Pharyngula:Prim-25, RNA in situ) PMID:19500562
- foxc1a (forkhead box C1a): (Hatching:Long-pec, RNA in situ) PMID:28681995; (Pharyngula:Prim-25, RNA in situ) PMID:29625437

Structure: optic furrow
Groove that is in the ventral optic cup remnant of the optic fissure.
Identifier: ZFA:0005491
Parent terms: is a anatomical entity; is a groove; part of eye
